1810032O08Rik
Mus musculus, miEAA, NPInter mature

microRNAs (10):
- mmu-miR-1190
- mmu-miR-146a-5p
- mmu-miR-146b-3p
- mmu-miR-322-3p
- mmu-miR-331-3p
- mmu-miR-425-3p
- mmu-miR-496a-3p
- mmu-miR-713
- mmu-miR-717
- mmu-miR-761
